# positive regulation of ubiquitin-specific protease activity

Organism: Mus musculus
Source: Gene Ontology annotations
Aspect: biological process
Evidence codes: ISO sequence orthology; ISS sequence or structural similarity

Any process that activates or increases the frequency, rate or extent of ubiquitin-specific protease (deubiquitinase) activity.

Genes annotated directly (1):
- Tank (TRAF family member-associated Nf-kappa B activator): involved in, ISS; ISO

Identifier: GO:2000158
Synonyms: positive regulation of deubiquitinase activity; positive regulation of ubiquitin hydrolase activity
Parent terms: is a positive regulation of peptidase activity
